Gene list: chronic meningitis
Species: Homo sapiens
Database: Harmonizome dataset DISEASES Text-mining Gene-Disease Association Evidence Scores
Set type: disease
Association: gene-disease associations from automated text-mining of biomedical literature
Measurement: association by text-mining

Genes (44):
- MMP9 (matrix metallopeptidase 9)
- IL5 (interleukin 5)
- RAB2A (RAB2A, member RAS oncogene family)
- PLAU (plasminogen activator, urokinase)
- SHMT2 (serine hydroxymethyltransferase 2)
- LGMN (legumain)
- IL1RN (interleukin 1 receptor antagonist)
- ALB (albumin)
- CGB7 (chorionic gonadotropin subunit beta 7)
- CGB5 (chorionic gonadotropin subunit beta 5)
- CGB3 (chorionic gonadotropin subunit beta 3)
- CGB8 (chorionic gonadotropin subunit beta 8)
- TIMP4 (TIMP metallopeptidase inhibitor 4)
- IL33 (interleukin 33)
- NMT1 (N-myristoyltransferase 1)
- IRAK1 (interleukin 1 receptor associated kinase 1)
- PLAT (plasminogen activator, tissue type)
- GAN (gigaxonin)
- TIMP1 (TIMP metallopeptidase inhibitor 1)
- MIR223 (microRNA 223)
- PGM2 (phosphoglucomutase 2)
- RICTOR (RPTOR independent companion of MTOR complex 2)
- TRAF6 (TNF receptor associated factor 6)
- ADA (adenosine deaminase)
- CD79A (CD79a molecule)
- CD4 (CD4 molecule)
- IKBKG (inhibitor of nuclear factor kappa B kinase regulatory subunit gamma)
- MMP2 (matrix metallopeptidase 2)
- LAMP1 (lysosome associated membrane protein 1)
- MEFV (MEFV innate immunity regulator, pyrin)
- CCL11 (C-C motif chemokine ligand 11)
- MMP12 (matrix metallopeptidase 12)
- MAG (myelin associated glycoprotein)
- NLRP3 (NLR family pyrin domain containing 3)
- MBP (myelin basic protein)
- KLRK1 (killer cell lectin like receptor K1)
- CCR3 (C-C motif chemokine receptor 3)
- IL13 (interleukin 13)
- TPM1 (tropomyosin 1)
- PLG (plasminogen)
- CCL5 (C-C motif chemokine ligand 5)
- ZHX2 (zinc fingers and homeoboxes 2)
- CD69 (CD69 molecule)
- CNP (2',3'-cyclic nucleotide 3' phosphodiesterase)
